CCT4
Homo sapiens, Harmonizome dataset Pathway Commons Protein-Protein Interactions

chaperonin containing TCP1, subunit 4 (delta). The chaperonin containing TCP1 (MIM 186980) complex (CCT), also called the TCP1 ring complex, consists of 2 back-to-back rings, each containing 8 unique but homologous subunits, such as CCT4. CCT assists the folding of newly translated polypeptide substrates through multiple rounds of ATP-driven release and rebinding of partially folded intermediate forms. Substrates of CCT include the cytoskeletal proteins actin (see MIM 102560) and tubulin (see MIM 191130), as well as alpha-transducin (MIM 139330) (Won et al., 1998 [PubMed 9819444]).[supplied by OMIM, Mar 2008] (NCBI Entrez Gene Database, 10575)

Link: http://www.ncbi.nlm.nih.gov/gene/10575
Set type: interacting protein
Association: protein-protein associations from low-throughput or high-throughput protein-protein interaction data
Measurement: association by data aggregation

Genes (2313):
AAK1, AARS1, AASS, ABCB7, ABCD3, ABCE1, ABCF1, ABCF3, ABT1, ACACA, ACACB, ACAD11, ACADM, ACADVL, ACAT1, ACIN1, ACLY, ACO2, ACOT13, ACOT8, ACOT9, ACOX1, ACP1, ACSM3, ACTA1,
ACTA2, ACTB, ACTBL2, ACTC1, ACTL6A, ACTN1, ACTN4, ACTR1A, ACTR2, ACTR3, ADAMTSL4, ADNP, ADRM1, AFDN, AFG2A, AFG2B, AGBL1, AGK, AGL, AGO1, AGO2, AGO3, AGPS, AHCY, AHNAK,
AHSA1, AHSG, AICDA, AIFM1, AIMP1, AIMP2, AK2, AKAP1, AKAP8, AKAP8L, AKR1C1, AKR7A2, ALB, ALDH18A1, ALDH1B1, ALDH2, ALDH3A2, ALDH9A1, ALDOA, ALDOC, ALG1, ALYREF, AMPD1, ANAPC1, ANAPC2,
ANAPC7, ANK2, ANKHD1, ANKLE2, ANKRD11, ANKRD12, ANKRD17, ANLN, ANP32A, ANP32B, ANXA1, ANXA11, ANXA2, ANXA3, ANXA4, ANXA5, ANXA7, AP1B1, AP1G1, AP2A1, AP2A2, AP2B1, AP2M1, AP2S1, AP3B1,
APBB1, APBB1IP, APEX1, API5, APMAP, APOBEC3B, APOBEC3C, APOE, APPL1, APRT, AQR, ARAP1, ARCN1, ARF1, ARF3, ARF4, ARF5, ARF6, ARFGEF2, ARFIP1, ARG1, ARGLU1, ARHGEF1, ARHGEF2, ARID1A,
ARL1, ARL2, ARPC3, ARPC4, ARRB1, ASAH1, ASF1A, ASPH, ASS1, ATAD1, ATAD2, ATAD3A, ATF2, ATG2B, ATG3, ATG4A, ATG4B, ATG7, ATM, ATP1A1, ATP2A2, ATP2A3, ATP5F1A, ATP5F1B, ATP5F1C,
ATP5F1D, ATP5ME, ATP5MF, ATP5MG, ATP5MK, ATP5PB, ATP5PD, ATP5PO, ATP6V1B2, ATR, ATRX, ATXN10, ATXN2L, AURKA, AURKB, AZI2, BABAM1, BAG2, BAG4, BAG6, BASP1, BAZ1A, BAZ1B, BBS1, BBS10,
BBS12, BBS2, BBS4, BBS5, BBS7, BBS9, BCAP31, BCAS2, BCKDHA, BCL7C, BCLAF1, BCR, BDH1, BEND4, BEND5, BID, BLM, BLVRB, BMP2K, BOLA2, BRD2, BRD4, BRD7, BRD8, BRIX1,
BROX, BSG, BTAF1, BUB1, BUB1B, BUB3, BYSL, BZW1, BZW2, C10orf90, C18orf32, C1QBP, C2CD5, CABLES1, CABLES2, CACYBP, CAD, CALCOCO2, CALM1, CALML5, CALR, CALU, CAMK1D, CAMK2D, CAMK2G,
CAMKK2, CAND1, CANX, CAP1, CAPG, CAPN1, CAPNS1, CAPRIN1, CAPZA1, CAPZB, CARD10, CARM1, CAT, CAVIN1, CAVIN3, CBL, CBR1, CBR3, CBX3, CCAR1, CCDC124, CCDC6, CCDC8, CCDC85C, CCDC86,
CCN1, CCNA2, CCNB1, CCND2, CCND3, CCNE1, CCNT1, CCT2, CCT3, CCT5, CCT6A, CCT6B, CCT7, CCT8, CD2AP, CD44, CD81, CDC16, CDC20, CDC23, CDC27, CDC37, CDC42, CDC42EP1, CDC5L,
CDC73, CDCA4, CDIPT, CDK1, CDK12, CDK18, CDK19, CDK2, CDK2AP1, CDK3, CDK4, CDK5, CDK8, CDK9, CDKN1A, CDKN1B, CDKN2A, CDKN2AIP, CEBPZ, CELF2, CEP43, CEP55, CEPT1, CFAP52, CFL1,
CFTR, CHCHD1, CHCHD3, CHD1L, CHD3, CHD4, CHD7, CHD8, CHEK1, CHERP, CHLSN, CHMP2A, CHMP4B, CHTF18, CHTOP, CIRBP, CIZ1, CKAP4, CKAP5, CKB, CLASP1, CLIC1, CLIC2, CLIC5, CLINT1,
CLN6, CLNS1A, CLP1, CLPB, CLPP, CLPX, CLTA, CLTB, CLTC, CLTCL1, CNBP, CNN2, CNNM3, CNOT1, CNOT10, CNOT12, CNOT3, CNP, COASY, COL4A5, COLGALT1, COMT, COP1, COPA, COPB1,
COPB2, COPE, COPG1, COPG2, COPS3, COPS4, COPS5, COPS6, CORO1B, CORO1C, COXFA4, CPNE1, CPNE3, CPSF1, CPSF2, CPSF3, CPSF4, CPSF6, CPSF7, CPT1A, CRKL, CS, CSDE1, CSE1L, CSK,
CSNK1A1, CSNK2A1, CSNK2A2, CSNK2B, CSTB, CSTF3, CTNNA1, CTNNB1, CTNND1, CTPS1, CTSA, CTSD, CTSH, CTTN, CTTNBP2, CTTNBP2NL, CUL1, CUL3, CUL5, CUL7, CUL9, CWC15, CWF19L1, CYB5R3, CYB5R4,
CYC1, CYCS, CYP2C8, CYP4Z2P, DAB2, DAP3, DARS1, DARS2, DAZAP1, DBN1, DBR1, DCD, DCTN1, DCTN2, DDB1, DDOST, DDR1, DDRGK1, DDX1, DDX17, DDX18, DDX19A, DDX19B, DDX20, DDX21,
DDX23, DDX27, DDX39A, DDX39B, DDX3X, DDX3Y, DDX4, DDX41, DDX42, DDX46, DDX47, DDX5, DDX50, DDX52, DDX54, DDX55, DDX56, DDX6, DECR1, DENND3, DEPDC7, DES, DGAT2L7P, DHRS2, DHRS4,
DHX15, DHX16, DHX30, DHX38, DHX8, DHX9, DIAPH1, DIAPH3, DICER1, DIDO1, DIMT1, DKC1, DLAT, DLD, DLG5, DLST, DMAP1, DNAJA1, DNAJA2, DNAJA3, DNAJA4, DNAJB1, DNAJB11, DNAJB2, DNAJB6,
DNAJC10, DNAJC13, DNAJC7, DNAJC9, DNM1L, DNM2, DNMT1, DNTTIP2, DOCK1, DOCK2, DOCK5, DOCK7, DOCK8, DOK1, DPF2, DPM1, DPY30, DRG1, DSC1, DSC2, DSG1, DSP, DTYMK, DUS3L, DUT,
DYNC1H1, DYNC1I2, DYNC1LI1, DYNC1LI2, DYNC2H1, DYNLL1, DYNLL2, EBNA1BP2, ECH1, ECPAS, ECT2, EDC4, EEF1A1, EEF1A1P5, EEF1A2, EEF1AKMT3, EEF1B2, EEF1D, EEF1G, EEF2, EEFSEC, EFTUD2, EHD1, EHD4, EHHADH,
EHMT1, EIF2B1, EIF2B2, EIF2B3, EIF2B4, EIF2B5, EIF2D, EIF2S1, EIF2S2, EIF2S3, EIF3A, EIF3B, EIF3C, EIF3D, EIF3E, EIF3F, EIF3G, EIF3H, EIF3I, EIF3K, EIF3L, EIF3M, EIF4A1, EIF4A2, EIF4A3,
EIF4B, EIF4E, EIF4ENIF1, EIF4G1, EIF4G2, EIF4H, EIF5, EIF5A, EIF5A2, EIF5B, EIPR1, ELAVL1, ELF2, ELOC, ELP1, EMD, EMG1, EML4, ENAH, ENO1, ENO2, EP400, EPB41, EPB41L3, EPDR1,
EPN1, EPPK1, EPRS1, EPS15, EPS15L1, EPS8L2, ERAL1, ERCC1, ERCC3, ERCC6L, ERH, ERLIN1, ERLIN2, ERO1A, ERP29, ERP44, ESD, ESF1, ESYT1, ESYT2, ETF1, ETFA, ETV5, ETV6, EWSR1,
EXOC1, EXOC2, EXOC3, EXOC4, EXOC5, EXOC7, EXOSC10, EXOSC2, EXOSC4, EXOSC5, EXOSC6, EXOSC9, EZR, F7, F8, FAF1, FAF2, FAM120A, FAM86B2, FAM91A1, FANCD2, FANCI, FAR1, FARP1, FARSB,
FASN, FASTKD2, FAU, FBL, FBXO22, FBXO25, FBXO3, FBXO6, FBXW4, FBXW7, FBXW8, FDFT1, FEN1, FER, FERMT1, FERMT3, FGFBP1, FGFR1OP2, FH, FHOD1, FIBP, FIP1L1, FKBP4, FKBP8, FLCN,
FLG2, FLII, FLNA, FLNB, FLNC, FLOT1, FLOT2, FN1, FNIP1, FOXK1, FOXK2, FSCN1, FTSJ3, FUBP1, FUBP3, FUS, FXR1, FYCO1, FYTTD1, G3BP1, G3BP2, G6PD, GABARAP, GABARAPL1, GABARAPL2,
GAK, GALE, GALK1, GANAB, GAPDH, GAR1, GART, GAS7, GATAD2A, GATAD2B, GCDH, GCFC2, GCN1, GDI2, GEMIN2, GEMIN4, GEMIN5, GEMIN6, GFAP, GFM1, GLRX3, GLS, GLUD1, GLUD2, GLYATL3,
GMDS, GMPS, GNA14, GNAI3, GNAS, GNB1L, GNB2, GNB3, GNL3, GNPAT, GOLGA2, GOLGA7, GOLGB1, GP1BB, GPC6, GPKOW, GPN1, GPN3, GPRC5A, GPS2, GRB2, GRPEL1, GRWD1, GSDME, GSK3A,
GSK3B, GSN, GSPT1, GSTK1, GSTO1, GSTP1, GTF2B, GTF2I, GTF3C1, GTF3C2, GTF3C3, GTF3C4, GTF3C5, GTF3C6, GTPBP1, GTPBP10, GTPBP4, GUF1, GULP1, GYG1, GYS1, H1-1, H1-10, H1-2, H1-4,
H1-5, H2AC1, H2AC4, H2AZ2, H2BC11, H2BC12L, H2BC13, H2BC21, H3-3A, H3-4, H3C2, H4C6, HACD3, HACL2, HADHA, HADHB, HASPIN, HAUS5, HAUS7, HAX1, HBA2, HBD, HBE1, HBG1, HBG2,
HBS1L, HBZ, HCFC1, HCFC2, HDAC1, HDAC11, HDAC2, HDAC3, HDAC5, HDAC6, HDLBP, HEATR1, HELLS, HEXIM1, HEXIM2, HHIP, HIC2, HIGD1A, HIP1, HIP1R, HIRA, HJURP, HK1, HK2, HKDC1,
HLTF, HMGA1, HMGB1, HMGB2, HMGB3, HNF4A, HNRNPA0, HNRNPA1, HNRNPA2B1, HNRNPA3, HNRNPAB, HNRNPC, HNRNPCL1, HNRNPD, HNRNPDL, HNRNPF, HNRNPH1, HNRNPH2, HNRNPH3, HNRNPK, HNRNPL, HNRNPLL, HNRNPM, HNRNPR, HNRNPU,
HNRNPUL1, HNRNPUL2, HP1BP3, HPRT1, HRNR, HS2ST1, HSD17B10, HSD17B12, HSD17B4, HSDL2, HSP90AA1, HSP90AA2P, HSP90AB1, HSP90AB2P, HSP90B1, HSPA12A, HSPA1B, HSPA1L, HSPA2, HSPA4, HSPA4L, HSPA5, HSPA6, HSPA7, HSPA8,
HSPA9, HSPB1, HSPBP1, HSPD1, HSPE1, HSPG2, HSPH1, HTATSF1, HUWE1, HYOU1, IARS1, ICAM1, IDH3A, IDH3B, IDH3G, IDI1, IDS, IER5, IFI16, IFIH1, IGBP1, IGF2BP1, IGF2BP2, IGF2BP3, IGF2R,
IGHG1, IGHG2, IGHM, IGKV1-5, IGSF8, IK, IKBKE, IKZF1, ILF2, ILF3, ILK, IMMT, IMP3, IMPDH2, INPPL1, INTS1, INTS12, INTS13, INTS3, INTS6, INTS8, IPO13, IPO4, IPO5, IPO7,
IPO9, IQCB1, IQGAP1, IQGAP2, IQGAP3, IQSEC1, IRAK1, IRF3, IRS4, ISG15, IST1, ITCH, ITGA2, ITGA4, ITGA5, ITGAV, ITGB1, ITGB4, ITPK1, ITSN2, JUN, JUP, KANK2, KANSL1, KARS1,
KBTBD6, KCTD12, KCTD9, KDELR2, KDM1A, KEAP1, KHDRBS1, KHSRP, KIDINS220, KIF11, KIF21A, KIF27, KIF2C, KIF4A, KIF5B, KIFBP, KLHL12, KMT2D, KNL1, KPNA1, KPNA2, KPNA4, KPNB1, KRT1, KRT10,
KRT13, KRT14, KRT15, KRT16, KRT17, KRT18, KRT19, KRT2, KRT24, KRT27, KRT3, KRT31, KRT32, KRT33B, KRT4, KRT5, KRT6A, KRT6B, KRT6C, KRT7, KRT71, KRT75, KRT76, KRT77, KRT78,
KRT8, KRT80, KRT81, KRT82, KRT85, KRT9, KTI12, KTN1, KYAT3, LAGE3, LAMB2, LARP1, LARP4, LARP4B, LARS1, LAS1L, LASP1, LCP1, LDHA, LDHB, LDLRAP1, LENG9, LETM1, LETM2, LGALS1,
LGALS3BP, LGALS7B, LGMN, LIMA1, LIMS1, LIMS2, LMNA, LMNB1, LMO7, LONP1, LPCAT1, LRBA, LRPPRC, LRRC1, LRRC40, LRRC47, LRRC59, LRWD1, LSM12, LSM14A, LSM2, LSM3, LTV1, LUC7L, LUC7L2,
LUC7L3, LYAR, LYPLA1, LYPLA2, LYPLAL1, LYZ, LZTR1, MACC1, MACF1, MACROD1, MACROH2A1, MAD1L1, MAD2L1, MAGED1, MAGED2, MAGEE2, MAIP1, MAN1B1, MAP1A, MAP1B, MAP1LC3A, MAP1S, MAP2K2, MAP2K3, MAP2K4,
MAP2K7, MAP3K1, MAP3K11, MAP3K3, MAP4, MAP7, MAP7D1, MAPK1, MAPK13, MAPK14, MAPK8, MAPKAP1, MAPRE1, MARCKS, MARK2, MARK3, MARK4, MARS1, MAT2A, MATR3, MAX, MBD3, MBNL1, MCCC1, MCCC2,
MCM2, MCM3, MCM4, MCM5, MCM6, MCM7, MDH2, MDM2, MDN1, ME2, MED1, MED10, MED11, MED12, MED12L, MED13, MED13L, MED14, MED15, MED16, MED17, MED18, MED19, MED20, MED21,
MED22, MED23, MED24, MED25, MED26, MED27, MED28, MED29, MED30, MED31, MED4, MED6, MED7, MED8, MED9, MELK, MEMO1, MEPCE, METTL13, METTL18, MGME1, MICOS13, MICU1, MIF, MKI67,
MKKS, MLEC, MLF2, MLH1, MLKL, MMS19, MOB4, MOGS, MORF4L1, MORF4L2, MOV10, MPHOSPH10, MPP1, MPP2, MRE11, MRM1, MRPL12, MRPL13, MRPL19, MRPL43, MRPL48, MRPL9, MRPS11, MRPS12, MRPS14,
MRPS16, MRPS18B, MRPS2, MRPS22, MRPS23, MRPS27, MRPS28, MRPS31, MRPS34, MRPS35, MRPS6, MRPS7, MRPS9, MRTO4, MSH2, MSH3, MSH6, MSN, MTA1, MTA2, MTA3, MTAP, MTDH, MTFMT, MTHFD1,
MTHFD1L, MTHFD2, MTREX, MVP, MYBBP1A, MYC, MYCBP2, MYDGF, MYH10, MYH9, MYL12B, MYL4, MYL6, MYL6B, MYO15B, MYO18A, MYO1B, MYO5C, MYO9A, MYO9B, NAA15, NAA38, NACA, NACC1, NAP1L1,
NAP1L4, NAPA, NAPG, NARS1, NASP, NAT10, NBN, NBR1, NCAPD2, NCAPD3, NCAPG, NCAPH, NCBP1, NCOA5, NCOA7, NCOR1, NCOR2, NDC80, NDUFA10, NDUFA2, NDUFA5, NDUFA8, NDUFA9, NDUFS1, NDUFS2,
NDUFS3, NDUFV2, NECAP2, NEDD1, NEDD4, NEDD8, NEK1, NEK9, NELFA, NELFB, NELFCD, NELFE, NF1, NFIC, NFKB1, NFKB2, NHP2, NIBAN2, NIF3L1, NIPBL, NIPSNAP1, NIPSNAP2, NME1, NME2, NME2P1,
NME4, NMT1, NOA1, NOC3L, NOC4L, NOLC1, NONO, NOP14, NOP16, NOP2, NOP53, NOP56, NOP58, NOP9, NOS2, NPM1, NQO1, NQO2, NR2C2, NR2F2, NR2F6, NRG1, NSF, NSMAF, NSUN2,
NSUN5, NTPCR, NUAK1, NUCLEOLIN, NUDC, NUDT1, NUDT16L1, NUDT21, NUF2, NUFIP2, NUMA1, NUP107, NUP133, NUP153, NUP155, NUP188, NUP205, NUP210, NUP214, NUP37, NUP85, NUP88, NUP93, NUP98, NXF1,
OAT, OBI1, OCIAD2, OCRL, OGT, OLA1, OLR1, ORC2, ORC3, OSBPL8, OSGEP, OXSR1, P4HA1, P4HB, PA2G4, PABPC1, PABPC4, PABPN1, PACRG, PAFAH1B2, PAFAH1B3, PAICS, PAK1, PAK4, PAN2,
PARP1, PARP4, PARVA, PARVB, PAXBP1, PAXIP1, PBRM1, PC, PCBD1, PCBP1, PCBP2, PCCA, PCCB, PCF11, PCK1, PCM1, PCMT1, PCNA, PCNT, PDAP1, PDCD10, PDCD11, PDCD5, PDCD6, PDCD6IP,
PDHA1, PDHB, PDIA3, PDIA4, PDIA6, PDLIM5, PDLIM7, PDPK1, PDXK, PECR, PEF1, PEG10, PEG3, PELO, PELP1, PES1, PEX1, PEX10, PEX13, PEX14, PEX16, PEX19, PEX2, PEX3, PEX5,
PFDN2, PFDN5, PFDN6, PFKL, PFKM, PFKP, PFN1, PFN2, PGAM1, PGAM2, PGAM5, PGD, PGK1, PGRMC1, PHB1, PHB2, PHF5A, PHGDH, PHIP, PHLDB2, PHLDB3, PI4KA, PICALM, PIGK, PIK3R2,
PIK3R4, PIM1, PIN1, PIP, PIP4K2A, PKM, PKN1, PKN2, PKP1, PKP3, PLEC, PLK1, PLOD1, PLOD3, PLRG1, PLS3, PML, PMVK, PNKD, PNN, PNP, PNPLA6, POF1B, POFUT2, POGZ,
POLD1, POLDIP2, POLE, POLR1A, POLR1C, POLR1G, POLR2A, POLR2B, POLR2C, POLR2D, POLR2E, POLR2F, POLR2G, POLR2H, POLR2I, POLR2J, POLR3A, POLR3C, POLR3D, POLR3E, POLRMT, POP1, POP5, PPA1, PPAN,
PPFIA1, PPFIA2, PPFIA3, PPIA, PPIB, PPID, PPIF, PPIH, PPIL1, PPL, PPM1D, PPM1G, PPME1, PPP1CA, PPP1CB, PPP1CC, PPP1R10, PPP2CA, PPP2CB, PPP2R1A, PPP2R1B, PPP2R2A, PPP2R2B, PPP2R2C, PPP2R2D,
PPP2R3B, PPP2R5A, PPP2R5B, PPP2R5C, PPP2R5D, PPP2R5E, PPP4C, PPP4R1, PPP4R2, PPP4R3A, PPP4R3B, PPP4R4, PPP5C, PPP6C, PPP6R1, PPP6R3, PPT1, PRCC, PRDX1, PRDX2, PRDX3, PRDX4, PRDX5, PRDX6, PRKAA1,
PRKAA2, PRKAB1, PRKAB2, PRKACA, PRKAG1, PRKAG2, PRKAR2A, PRKCA, PRKCB, PRKCD, PRKCI, PRKCSH, PRKD1, PRKDC, PRMT1, PRMT5, PRP4K, PRPF19, PRPF3, PRPF38B, PRPF39, PRPF4, PRPF40A, PRPF6, PRPF8,
PRPH, PRPS2, PRR14L, PRRC2C, PRSS1, PSD4, PSIP1, PSMA1, PSMA2, PSMA3, PSMA4, PSMA5, PSMA6, PSMA7, PSMB1, PSMB2, PSMB3, PSMB4, PSMB5, PSMC1, PSMC2, PSMC3, PSMC4, PSMC5, PSMC6,
PSMD1, PSMD11, PSMD12, PSMD13, PSMD2, PSMD3, PSMD4, PSMD9, PSME3, PSME4, PSMG1, PSMG2, PSPC1, PSTPIP2, PTBP1, PTBP2, PTBP3, PTCD3, PTGES2, PTGES3, PTK2B, PTPA, PTPN1, PTPN11, PTPN14,
PTPN23, PTRH2, PUF60, PUM1, PUM2, PURA, PUS1, PUS7, PWP1, PYCR1, PYCR3, QARS, QKI, QPCT, R3HCC1, RAB10, RAB11A, RAB11B, RAB14, RAB15, RAB1A, RAB1B, RAB2A, RAB2B, RAB33B,
RAB35, RAB39A, RAB5C, RAB7A, RABGAP1, RAC1, RAC2, RACGAP1, RACK1, RAD18, RAD21, RAD50, RAE1, RAF1, RALY, RAN, RANBP1, RANBP2, RANBP6, RANGAP1, RAP1B, RAP2B, RARS1, RASSF1, RASSF5,
RAVER1, RB1, RBBP4, RBBP5, RBBP6, RBBP7, RBM10, RBM12, RBM12B, RBM12B-AS1, RBM14, RBM15, RBM15B, RBM17, RBM22, RBM25, RBM26, RBM28, RBM3, RBM34, RBM39, RBM4, RBM42, RBM45, RBM7,
RBMX, RBMXL1, RBMXL2, RBX1, RCBTB1, RCC1, RCC2, RCN1, RCN2, RCOR1, RCOR2, RCOR3, RDX, RECQL4, RELA, RFC2, RFC3, RFC4, RFC5, RFX1, RFX5, RHBDD2, RHOC, RHOT1, RHOT2,
RIF1, RING1, RIOK1, RNF130, RNF17, RNF2, RNF32-DT, RNGTT, RNH1, RNMT, RNPS1, RO60, ROCK2, RPA1, RPA2, RPL10, RPL10A, RPL10L, RPL11, RPL12, RPL13, RPL13A, RPL14, RPL15, RPL17,
RPL18, RPL18A, RPL19, RPL21, RPL22, RPL23, RPL23A, RPL24, RPL26, RPL26L1, RPL27, RPL27A, RPL28, RPL29, RPL3, RPL30, RPL31, RPL32, RPL35, RPL35A, RPL36, RPL37A, RPL38, RPL4, RPL5,
RPL6, RPL7, RPL7A, RPL8, RPLP0, RPLP1, RPLP2, RPN1, RPN2, RPP30, RPS10, RPS11, RPS12, RPS13, RPS14, RPS15, RPS15A, RPS16, RPS17, RPS18, RPS19, RPS2, RPS20, RPS21, RPS23,
RPS24, RPS25, RPS26, RPS27, RPS27L, RPS28, RPS29, RPS3, RPS3A, RPS4X, RPS4Y1, RPS5, RPS6, RPS6KA1, RPS6KA3, RPS6KA4, RPS6KA6, RPS6KB2, RPS7, RPS8, RPS9, RPSA, RPTN, RRBP1, RREB1,
RRP1, RRP12, RRS1, RSL1D1, RSU1, RTCA, RTCB, RTN4, RTRAF, RUNX1, RUVBL1, RUVBL2, RXRB, S100A10, S100A11, S100A16, S100A2, S100A7, S100A8, S100A9, SAFB, SAFB2, SAMHD1, SAR1A, SAR1B,
SARNP, SARS1, SART1, SART3, SCAF4, SCAF8, SCAP, SCO2, SCRIB, SCYL2, SDCBP, SDF2L1, SDF4, SDHA, SDHB, SEC16A, SEC22B, SEC23A, SEC23B, SEC24A, SEC24B, SEC24C, SEC31A, SEC31B, SEC61A1,
SEC61B, SEH1L, SENP3, SEPTIN2, SEPTIN7, SEPTIN9, SERBP1, SERPINA12, SERPINB13, SERPINB2, SERPINB3, SERPINB4, SERPINH1, SERTAD4, SET, SETX, SF1, SF3A1, SF3A2, SF3A3, SF3B1, SF3B2, SF3B3, SF3B4, SF3B5,
SFI1, SFN, SFPQ, SFXN1, SGO1, SGO2, SGPL1, SHC1, SHMT2, SHOC2, SHROOM3, SIK2, SIK3, SIKE1, SIN3A, SIPA1, SKA1, SKA2, SKA3, SKP1, SLC16A1, SLC1A3, SLC1A5, SLC25A1, SLC25A10,
SLC25A11, SLC25A12, SLC25A13, SLC25A19, SLC25A21, SLC25A22, SLC25A3, SLC25A33, SLC25A4, SLC25A42, SLC25A5, SLC25A6, SLC2A1, SLC39A7, SLC3A2, SLC7A5, SLIRP, SLIT2, SLMAP, SLTM, SMAP2, SMARCA2, SMARCA4, SMARCA5, SMARCAD1,
SMARCB1, SMARCC1, SMARCC2, SMARCD1, SMARCE1, SMC1A, SMC2, SMC3, SMC4, SMCHD1, SMG5, SMG7, SMN2, SMU1, SMURF1, SNAP23, SNAPC4, SND1, SNRNP200, SNRNP40, SNRNP70, SNRPA, SNRPA1, SNRPB, SNRPB2,
SNRPC, SNRPD1, SNRPD2, SNRPD3, SNRPE, SNRPF, SNRPG, SNU13, SNUPN, SNW1, SNX12, SNX2, SNX3, SON, SOX15, SPAG17, SPATA7, SPATS2L, SPEN, SPR, SPTAN1, SPTBN1, SPTLC1, SQOR, SQSTM1,
SREK1, SRI, SRM, SRP14, SRP19, SRP54, SRP68, SRP72, SRP9, SRPK1, SRPRA, SRPRB, SRPX, SRRM1, SRRM2, SRRT, SRSF1, SRSF10, SRSF11, SRSF2, SRSF3, SRSF4, SRSF5, SRSF6, SRSF7,
SRSF9, SSB, SSBP1, SSR1, SSR3, SSR4, SSRP1, SSUH2, ST13, STAB1, STAG1, STAG2, STAT1, STAT2, STAT3, STAT5B, STAU1, STBD1, STIP1, STK10, STK24, STK25, STK3, STK4, STMN1,
STOM, STON2, STRAP, STRBP, STRIP1, STRIP2, STRN, STRN3, STRN4, STT3A, STUB1, STX4, STXBP3, SUB1, SUCLG1, SUGP2, SUGT1, SUMO1, SUMO2, SUPT16H, SUPT5H, SUPV3L1, SURF4, SYK, SYMPK,
SYNCRIP, SYNE1, SYNE2, TACSTD2, TAF12, TAF15, TAF5L, TAF9, TAGLN2, TANC2, TANK, TAOK1, TARDBP, TARS1, TARS2, TBC1D15, TBC1D2B, TBK1, TBKBP1, TBL1X, TBL1XR1, TCERG1, TCP1, TCP11L1, TDRD12,
TECR, TENM3, TEX10, TF, TFAM, TFB2M, TFG, TFIP11, TFPI, TFRC, TGM1, TGM2, TGM3, THAP1, THBS1, THOC1, THOC2, THOC6, THRAP3, TIA1, TIAL1, TIMM13, TIMM23, TIMM50, TIMM9,
TIMMDC1, TJP1, TJP2, TK1, TKT, TLN1, TLN2, TMED10, TMED2, TMED9, TMEM109, TMEM160, TMEM214, TMEM33, TMEM94, TMLHE, TMOD3, TMPO, TMX1, TNFAIP2, TNIK, TNK1, TNK2, TNPO1, TNRC6B,
TOMM22, TOMM34, TOMM70, TOP1, TOP2A, TOX4, TP53, TP53BP1, TPI1, TPM1, TPM3, TPM4, TPR, TPX2, TRA2A, TRABD, TRAF1, TRAF6, TRAFD1, TRAP1, TRIM21, TRIM28, TRIM41, TRIP12, TRIP13,
TRMT112, TRMT1L, TRMT2A, TRMT6, TRMT61A, TRRAP, TRUB1, TSG101, TSGA10, TSLIG3A, TSLIG3B, TSN, TSPAN10, TSPYL4, TSR1, TTC1, TTC27, TTC8, TTC9C, TTF2, TTK, TTLL12, TUBA1A, TUBA1B, TUBA1C,
TUBA3C, TUBA3E, TUBA4A, TUBB, TUBB1, TUBB2A, TUBB2B, TUBB3, TUBB4A, TUBB4B, TUBB6, TUBB8, TUBG1, TUBG2, TUBGCP2, TUBGCP3, TUBGCP4, TUFM, TWF1, TXN, TXNDC5, TXNL1, TYMS, U2AF1, U2AF2,
U2SURP, UBA1, UBA5, UBA52, UBAP2L, UBB, UBC, UBD, UBE2L3, UBE2M, UBE2N, UBE2NL, UBE2Q1, UBE2S, UBE3C, UBL4A, UBL5, UBN1, UBR2, UBR4, UBR5, UCHL5, UCK2, UFL1, ULK3,
UMPS, UNC45A, UPF1, UPF2, UQCRC1, UQCRC2, USO1, USP10, USP15, USP24, USP28, USP39, USP48, USP7, USP9X, UTP14A, UTP18, UTP3, UTP4, UTP6, VAMP8, VAPA, VAPB, VARS1, VARS2,
VASP, VAT1, VBP1, VCAM1, VCL, VCP, VDAC1, VDAC2, VDAC3, VHL, VIM, VKORC1, VPS26A, VPS28, VPS33A, VPS33B, VPS35, VPS36, VPS51, VPS52, VPS53, VPS54, VRK1, VRK2, VTA1,
VTN, WAPL, WBP2, WBP4, WDR11, WDR18, WDR33, WDR36, WDR45B, WDR5, WDR6, WDR74, WDR77, WIZ, WRNIP1, XAB2, XPO1, XPO5, XPO6, XPOT, XRCC5, XRCC6, XRN1, XRN2, YAE1,
YARS1, YBEY, YBX1, YBX2, YBX3, YEATS4, YES1, YLPM1, YTHDC2, YTHDF2, YWHAB, YWHAE, YWHAG, YWHAH, YWHAQ, YWHAZ, YY1, ZBTB21, ZBTB7C, ZC3H11A, ZC3H15, ZC3H4, ZC3HAV1, ZC3HC1, ZCCHC3,
ZCCHC8, ZFP91, ZFR, ZFYVE27, ZMYM2, ZNF121, ZNF281, ZNF326, ZNF568, ZNF638, ZNF787, ZW10, ZYX
